Transcription factor: ZNF407 (zinc finger protein 407)
Species: Homo sapiens
Database: ChEA3 tissue library, brain
Content: genes co-expressed with the factor in samples of this tissue

Co-expressed genes (300):
NBAS, WDR7, ASH1L, RPS24P12, EPB42, GYPA, CTD-2535P7.1, RP11-427E4.1, ZNF483, LRP1B, AKT3, GRIK2, VPS13C, HERC1, FTLP14, PLEK2, GATA1, LRRC7, ANKRD36BP2, MAP2, TAL1, DST, ADGRB3, RYR2, DGKB,
GRIA2, NEDD4, BLTP1, DGKI, NBEA, BLOC1S6, NTRK3, MYCBP2, WDFY3, EPHA6, FAT3, FAM86MP, ARAP2, SYNE1, DMD, RAPGEF2, GXYLT1P3, CDKL5, WDPCP, BTBD8, NRSN1, PCDH9, TMEM45A, AKAP11, BIRC6,
TTN, KPNA5, FAM241A, ANK2, TXNP3, SLC8A1, RPAP2, SMG1P1, KBTBD8, PLAAT5, MACF1, PCDHGA12, AP000769.1, CSRNP3, RGPD6, CSMD3, RALGAPA1, KLHL24, GRIN2B, PCM1, TBC1D8B, PEG3, SULT1B1, GUCY1A2, UNC80,
CACNA1E, SPTBN1, MT1HL1, ARHGEF12, PLCB1, GABRA2, GABRA4, RPL39P29, SMG1P3, SMG1, VPS13D, ATP9B, KIAA1328, MAN1A2, HYDIN2, ASTN2, SLK, C4orf50, UBR3, DNAH7, EML2, TMEM212, ATRNL1, TAOK1, B4GALNT2,
SPTA1, ADAM18, DMXL2, WDR17, TNIK, ARHGAP21, DOCK4, MYO5A, GYPB, STXBP5, ZDBF2, MDGA2, DLG2, MYO9A, GRM5, ZNF638, FRK, RIMBP3, MIPOL1, AC093787.1, ATP8A1, GRIA3, ARHGAP20, DDX6, ERC2,
NALCN, ARHGAP5, SAMD12, ANKRD36, SACS, FUT9, SLC4A10, BMPR2, FMN1, NAA25, MCF2L2, ATP2B1, TMOD2, REPS2, SLC2A13, FSIP2, ANKRD36C, TMEM132B, NRXN1, SLC1A2, STXBP5L, ASB3, CFLAR, SYT16, PCLO,
RYR3, CFAP54, PAK3, KYNU, VPS13A, IL1RAPL1, UBE3A, NPM1P11, NAV3, CCDC88A, APC, FAM228B, NF1, RIMS1, FTO, PLAG1, B3GALT2, RP11-1315F8.2, KALRN, CTD-2144E22.11, RP11-667F9.1, CTB-47B8.4, ADAMTSL3, EXOC6B, ROCK2,
ANK3, KCNA4, PREX2, MT1H, CSMD1, ADGRL3, ALMS1, OPA1, AMY2B, UCP2, FRMPD4, ERVW-1, MRTFB, VPS13B, HECTD1, RUFY3, PPFIA2, CACNB4, CHD9, CPLANE1, KCNMA1, LYST, ZNF831, SGIP1, FRY,
PIK3C3, RELCH, ZNF736, CYSLTR1, NFAT5, RABGAP1L, CHL1, SCN2A, DOP1A, PPP1R9A, ATP13A4, ERBB4, CTB-127M13.1, DPY19L2P1, SCN1A, HOMER1, GOLGB1, FMNL2, DENND4A, ZNF727, DYNC1H1, HIVEP2, RP11-556G22.1, BRAF, NEGR1,
PTPN4, TMSB4XP6, RB1CC1, AKAP5, DNAJC10, IQCJ, OTOGL, LRRK2, DNAJB14, CAMSAP2, HECW2, ATXN1, SLC38A6, TRPS1, SCN8A, DOCK9, KCNS3, KCTD16, ZNF91, SORL1, JMJD1C, DGKH, ZBBX, TRIM2, MAGI2,
NOPCHAP1, XAF1, MTHFD2P6, SOD2, MCTP1, PJA2, ATM, HOOK1, KCNH5, HTN1, ABCA6, ODF2L, SLC7A14, FRYL, PDE4DIP, PMS2P6, RGPD8, TANC2, SCAI, DOK6, HIPK3, TMEM182, CLIP4, ABCA5, CCDC144A,
FBXW7, MDM4, MORC4, UTRN, TULP4, USP17L7, CCDC125, KCNE4, MAP3K5, RANBP2, DNAH6, NDUFS1, FAM169A, CLASP2, GPR179, LONRF2, DLX5, LRFN5, SDCCAG8, RP1-232L24.4, SNX18P3, TIGD1, SMARCA2, USP33, LMBRD2
